uterine corpus sarcoma
Rattus norvegicus, Alliance of Genome Resources disease annotations

An uterine corpus cancer that is located in the muscles of the uterus or located in other tissues that support the uterus.

Identifier: DOID:5165
Synonyms: sarcoma of corpus uteri; sarcoma of uterus; uterine sarcoma
Parent terms: is a sarcoma; is a uterine corpus cancer
Evidence codes: IEA electronic annotation

Associated genes (4):
- Tes (testin LIM domain protein): implicated via orthology, IEA based on TES (Hsa)
- Tesl1 (testin LIM domain protein like 1): implicated via orthology, IEA based on TES (Hsa)
- Tesl2 (testin LIM domain protein like 2): implicated via orthology, IEA based on TES (Hsa)
- Tesl (testis derived transcript-like): implicated via orthology, IEA based on TES (Hsa)
